lymphoma
Homo sapiens, Harmonizome dataset DISEASES Text-mining Gene-Disease Association Evidence Scores

A malignant (clonal) proliferation of B- lymphocytes or T- lymphocytes which involves the lymph nodes, bone marrow and/or extranodal sites. This category includes Non-Hodgkin lymphomas and Hodgkin lymphomas.. A cancer that affects lymphocytes that reside in the lymphatic system and in blood-forming organs.|A general term for various neoplastic diseases of the lymphoid tissue.|Any of a group of malignant tumors of lymphoid tissue that differ from HODGKIN DISEASE, being more heterogeneous with respect to malignant cell lineage, clinical course, prognosis, and therapy. The only common feature among these tumors is the absence of giant REED-STERNBERG CELLS, a characteristic of Hodgkin's disease. (Experimental Factor Ontology, EFO_0000574)

Set type: disease
Association: gene-disease associations from automated text-mining of biomedical literature
Measurement: association by text-mining

Genes (2119):
BCL6, CD5, ALK, CD4, NCAM1, CD19, CCND1, CD7, MALT1, CD79A, TIA1, CD22, TP53, CD34, SMUG1, PAX5, PDLIM7, BCL2, IL2, BCL10, MYC, FUT4, IRF4, GZMB, BAX,
BCL2L1, CD38, CD40, PAX2, PTPRC, IL2RA, BIRC3, ASRGL1, B2M, CSF3, CNTN5, CASP3, SLC35B2, MAEA, SH2D1A, NPM1, IVL, FOXP1, TNFRSF8, HDAC9, THY1, AKT1, STAT3, AICDA, DNTT,
CD79B, RFXANK, IGHV1-2, TIAM1, PRF1, CD68, MTOR, REL, IL6, CD52, CSF2, CDKN2A, CXCL13, B3GAT1, BCR, BCL2L11, PRDM1, BCL3, CASP8, SYK, BTK, PHYH, CD40LG, SCYL1, CD37,
GPR15, SOX11, VIL1, TCL1A, HRAS, IFNA1, CD27, TNFSF13B, TNF, HYLS1, ICAM1, ATM, TNFSF8, CARD11, NOTCH1, POU2AF1, BIRC5, GPR162, CBL, LCK, TFRC, LYZ, TRAC, FASLG, IGHV5-51,
ANXA5, GCSAM, CXCR5, CCND2, FGF19, IL10, CD44, CCND3, CD74, CD33, IGH, HLA-B, CASP9, IL4, HLA-C, JAK2, PARP1, TARP, IGHV3-30, ITGAE, FOXP3, MDM2, LMO2, TNFSF10, XIAP,
MMP10, CD80, ITGAL, ALPP, ALB, ALPG, IGHV4-39, ALPL, ADA, ABCB1, CADM1, IGHV3-9, CD86, CARTPT, JUN, CCL17, NFKBIA, JAK3, CD58, SERPINA9, LYN, ACP3, EZH2, IL3, HLA-A,
CCR7, BCL11B, FXYD5, PIM2, CD8B, CXCL9, PCNA, MKI67, TK1, FADD, FGFR1, SRC, MYD88, MAG, STAT6, CDKN1A, ENO2, TGFB1, ITGA4, RAG2, SDC1, TRAF1, OAT, CDKN1B, CD24,
RELB, CXCL12, CD59, CDK4, CXCR3, TNFRSF1B, PNP, MIB1, CCR5, GLIS2, CD70, BACH2, IL7, MIR17, CENPV, CR1, BIRC2, BCL11A, CHL1, TNFAIP3, PTEN, IGHV4-34, VEGFA, FLT1, RAG1,
MS4A1, TCF3, ITK, CNST, CDKN2B, PIM1, GNG8, ITGAM, MPO, BMI1, SELL, PTHLH, EBF1, H3-3B, H3-3A, TRAF3, ZMYM2, SLC5A7, H3-7, HDAC11, KLHDC8B, TAL1, CXCL10, CRP, IL9,
MCL1, IRF6, FLT3, F8, HDAC10, CRNN, MUM1, PIDD1, KRAS, SKP1, ERVW-1, TOP1, HSP90AA1, CD69, HSPA4, TNFRSF13C, IL15, MMP11, MYB, ABL1, FTH1, FTL, CD163, STAT1, SKP2,
MYBL1, FN1, AIFM1, NUP153, CD99, KIR3DL2, CDK6, CD48, RBPJ, IFNA2, KMT2B, BLNK, FGF2, XBP1, CXCR4, FCGR3A, CLTC, IGKC, TNFRSF1A, RELA, TLR9, VAV1, IL1B, ARHGAP32, RB1,
CCL22, NRAS, MIR21, FAS, IL5, TBX21, AGO2, SIGLEC10, ANK1, HECA, KLRD1, DIABLO, MAPRE2, GSTA1, IGLV7-43, CDK2, STAT5A, MMP9, TPM3, MSC, LGALS1, FOS, GSTA3, GSTA2, FSCN1,
GSTA4, BID, CD81, FGFR3, JAK1, CD200, FYN, DHFR, IL1A, BCL7A, KLRK1, RIPK1, CREB1, CD9, YY1, APAF1, GRB2, FGR, PRL, MAPK8, CCL3, CD55, H2AX, COLQ, BATF,
FCGR1A, CDA, HDAC1, C1QBP, H2AC20, H2AC18, H2AC19, CTSC, MADCAM1, PRKDC, CTLA4, NOTCH2, NFKB2, FSCN3, VPREB3, BCL9, S100A9, PRKN, ZC3H12D, DMBT1, LTA, GFI1, PLS3, PDGFRA, FCGR2B,
SST, PRAME, ATP12A, ATP4A, RAC1, NT5E, PTPN11, BCL2A1, PREB, CARS1, BECN1, FSCN2, MNDA, TNFSF9, SNAP23, HBA2, HBA1, MIR223, BAK1, VCAM1, ZHX2, CCNB1, XRCC6, DNMT3B, LY9,
ETS1, CCR6, HDAC4, BCL2L2, NOTCH2NLA, RAC3, LGALS7, DERL2, STAP2, ERAS, PTPN3, IFNG, CIITA, EIF4EBP1, CTRL, SOD2, EPHA7, PLEK, WT1, MTHFR, FCRL4, ZBTB20, CD247, SYP, CTAGE1,
CCR3, CASP2, FCER2, CAT, ITGA5, SHMT1, CD83, CHEK1, IL7R, IRF3, IGF1, PASD1, NR3C2, TF, GNA13, HLA-DRB1, STAT5B, PIGA, ID2, CD2, MAFB, NGFR, BMF, DUSP22, MDFI,
PDCD1, ATIC, TPM4, TFG, MAF, SLAMF1, ERBB2, PRIMA1, EP300, F3, ID3, EPO, FRAT1, ICAM3, VIM, SCGB1D1, F2, EGFR, PTGS2, GJB2, MMP2, GSTP1, PICALM, NAV3, SPIB,
EGR1, ITGB2, ACTG1, CSF1R, MCF2, LEF1, CD3E, CD276, CSNK1G3, AFP, ROR1, PCSK5, MAGEA4, EML4, PMAIP1, FCGR2A, TPP2, ETV6, HDAC3, ITGAX, BIK, NAAA, CCR8, CDK1, DAP,
RPS6KB1, KLF10, IL13, COPA, POU2F2, MLH1, GSTT4, SKAP1, GSTT1, CXCL8, SPI1, DAPK1, ACTB, RMDN2, ASNS, PLK1, ANG, FXYD3, PGM3, FAM120C, HPR, HPRT1, TNFRSF14, CCL21, MUC1,
ZBTB16, CR2, MAP3K14, RANGAP1, GML, HP, FBXW7, LTK, CT45A1, PTH, EIF4E, IL11, JUNB, MSH2, AKAP17A, NFAT5, LY6E, RASGRP1, PLCG2, SLC3A2, SOCS3, NR3C1, GATA3, NFKB1, MECOM,
NBEA, IL21, ICAM2, KLRC1, CD274, TRAF6, MNT, LIG4, IL6R, CARD17P, TCL1B, TRIM37, EWSR1, HDAC8, TET2, LPO, TYMS, HLA-G, CD8A, GUSB, IRF7, SATB1, AHI1, NFATC1, CDKN2C,
PTPA, PLCG1, GZMA, IRAG2, CCL27, PDGFRB, HDAC6, ICOS, MAGEC1, AGAP2, BCL2L10, PTPN12, GPX1, PTPRK, CASP7, ABCG2, SLC6A7, LGALS7B, PTPRD, NUMBL, RNASEH2A, MGMT, TLX1, ZNF7, NDUFB9,
CASP10, LSP1, TNFRSF9, GADD45A, MET, FCRLA, DNMT3A, OSTC, CKS1B, IDH2, TIMP1, DTX1, FIP1L1, LMO1, KMT2A, MCTS1, PLXNA1, IDH1, NSG2, LGALS3, PRRC2A, EIF2AK3, PPEF1, PARP9, BRD4,
PBX1, MTR, CD53, CCL5, DDIT3, RARA, KRT20, PDCD2, ESR1, TERT, DROSHA, FEV, MTX1, PGM1, HRK, GOT1, MGP, SPN, HLA-DRB4, TRAF5, IBTK, CA12, DHDH, MYCBP, F10,
BDNF, CCL13, CCL20, PIM3, ATL2, CDH1, DLEU2L, IRF1, RUNX1, IL1RN, AKAP13, CCR1, DNMT1, GOT2, ACE, DLL1, HDAC2, MYCL, GPR176, KLRB1, VEGFC, CDR2, ZBTB7A, DPYSL5, ASCC3,
KITLG, EBF2, CD28, BBC3, CD3G, MSH6, CFLAR, NUMB, IGKV3-15, PMS2, TYK2, STAT4, HLA-E, MLF1, JUND, CCR4, GAPDH, CD1C, CHMP2A, TG, CCL19, RPS6, MAPK1, CD36, SERPING1,
JCHAIN, TYRO3, DCK, INS, PIK3R1, RPL12, LYAR, PSMB5, HABP4, BAD, DICER1, WARS1, GIMAP7, IGKV3-20, VWF, FPGS, NCOA2, SEZ6L2, CD46, CDC42, DUSP2, GPX4, MAPK3, GSTM1, FOXO3,
CD72, LDHD, MAP3K20, MAGT1, SIRT1, TNFRSF10B, CTSB, SSX1, FLI1, ADAM3A, SWAP70, PDE4B, GPX5, BCOR, NOG, AURKB, SCARB2, ITGB1, TMEM132D, SPEN, EFNA5, FGFR1OP2, CRADD, MIR96, MCM7,
STMN1, HPSE, CILK1, CDC25A, PTPN6, IL9R, CHGA, NF1, MYCN, SHMT2, THPO, CD6, DNAH8, CD47, INPP5D, IARS1, AMH, MLANA, IKBKB, FRS2, RCC1, ABCC3, GLB1, NCR1, MIR93,
HSPG2, PPARG, DDX6, IFT122, TXN, PAG1, GSK3B, ANXA1, DTX3L, CABIN1, TSPO, ADCY2, LCP2, PDCD4, MICA, LDHA, AMD1, C12orf42, ADGRG7, CEACAM16, CISH, FOXG1, IFNB1, XPO1, MNX1,
PEBP1, NKAIN2, SERPINB9, AVP, NFKBIB, LYL1, POMC, STAT2, SERPINC1, MCRIP2, KIR2DL1, CNTN2, IDO1, FHIT, BNIP3, GNRH1, TGFBR2, INA, HLA-DQB3, CHMP7, GPR61, NPRL3, BZW2, MCM2, SCARB1,
NCF4, EOMES, H4C3, H4C2, H4C1, H4C6, H4C5, H4C4, H4C12, H4C11, H4C9, H4C8, INSR, H4C15, H4C14, MAP4, NAB2, H4C13, H4C16, IL18, TPX2, CD209, CD1A, FUT1, TRADD,
GTSF1, IL31, MTAP, PARP14, CCP110, ZEB1, CIB1, XRCC1, TICAM2, SLC29A1, DUSP5, SERPINH1, FES, CALR, MTX3, MAGEA1, CCL2, EVPL, IKZF1, TLR4, AURKA, ZNF185, FOXO1, H2AB2, SUN2,
GOLGA1, CCNH, H2AB1, SEC31A, HAVCR1, CSN1S1, CLEC4C, SMAD3, CDKN1C, ITGAD, RGS13, EIF2S1, CYP1A1, AHR, VAPA, ADSS2, KRT7, BRCA1, CDT1, HIF1A, CALM1, IFNE, KLRA1P, PGLS, KCP,
SLC2A1, CRLF1, GFAP, SOCS2, RGMA, RET, HACE1, ITGA2, HSF1, IL22RA1, LEP, SMARCA2, CCDC112, GJB6, CD320, TMEM260, NEU2, FMNL1, TMEM39B, IGHV3-21, ASB13, RNF213, MOB3A, HBZ, LY75,
HMGB1, FOXP2, MIR146A, ATG5, CHST2, MAPK14, MAX, NELFCD, TYMP, ADAMTS2, GGT1, HSP90B1, DNASE2, NOL12, PAK1, ABCC1, SMARCAL1, MBNL1, LONP1, LTB, MAML1, TNS1, BOK, MOB3B, GPR34,
CALD1, CD1D, IFNA21, ARL14, IGHD3-10, BST1, DKK1, PTPRJ, HK2, CDK9, NFIA, BSG, NBN, CD3D, LORICRIN, NXPE2, CREBBP, IGLV5-52, MACROH2A1, SYCP1, CKAP2, CYCS, SLC26A4, XRCC3, GJB3,
MX1, C14orf93, ZBTB44, SIRPA, NFATC2, SEBOX, RPL22, TERF1, DFFB, PIK3CD, NUP98, MTRR, COL18A1, TAP1, PGR, NT5DC3, ZKSCAN7, PLVAP, PTER, GYPC, KCNK12, PMEL, MEF2D, ZCCHC7, CXCR1,
IFNA17, TCHH, ATR, BGLAP, GLS, GPC5, HDLBP, GALK2, MRPL50, COMMD3, TP63, RAPGEF1, ITPR1, PBK, CCT6B, CALCA, VCP, BCL6B, RBM15, MAP3K12, CDC7, ITGB3, GRIK2, GLI1, KIT,
MAGEA3, PPP4R1, CENPF, PNMA2, MRPL37, PDE7B, ARID1A, MAGED2, CCNE1, PRMT5, BRD2, RIGI, JDP2, BLM, RGS1, FER, KDR, ROMO1, SUV39H1, G6PD, CNOT9, TIAM2, DNER, LSS, TAT,
MGAT5, KLHL2, ENDOG, UBE2N, ODC1, IGFL2, ZNF19, ZFP1, JADE3, DOCK8, EPOR, WDR76, SALL4, NINL, RBL2, MTDH, SERPINA2, RBM26, KRT222, PCGF6, FASN, PARD3B, ZNF280A, MIR26B, PDPN,
HSPA9, ID4, AMPH, FOXM1, IL17A, SETMAR, BRCA2, ITSN1, MLLT1, ITGB7, NKAP, HSPD1, SLC22A16, H2AC14, H2AC7, CTCF, COLEC10, IRF5, MYEOV, BIRC7, RAD50, RFX1, H2AZ2, USP18, GSTM2,
MACROH2A2, GRM1, H2AJ, CCL7, H2AC12, KLK3, PKN1, ZNF521, GADD45G, CFAP90, CCL8, NBPF10, HMOX1, GIMAP2, NFE2L3, LAMP1, MBTPS1, MIR3187, H2AC17, HIC1, RUNX2, ATAD3B, ETV7, MYH11, IGKV1-39,
DES, TNFSF11, BAG1, TRAF2, CEP85L, IGHA1, DECR1, KLF4, H2AC8, H2AC4, PNMA6A, MATK, IFIT2, AATF, PIK3IP1, H2BC6, H2BC8, H2BC10, CYP1A2, IGIP, SEL1L3, GPATCH4, IRF2, YBX1, H2AC11,
CCL26, TRIM56, GPX7, NECTIN2, CALM3, CHKA, MORC4, SMARCA4, TLR3, CALM2, ATG7, MDM4, PPP1R14A, IL22, BUB1, IL4R, PROM1, XRCC4, ITPR3, CD207, USE1, CCL18, MPIG6B, CYGB, MRE11,
FCRL5, OAF, IGSF6, C11orf21, NOTCH4, MAD1L1, STXBP2, SELE, TTR, CTSS, HLA-DPB1, PPIG, TFDP1, RUNDC3B, YARS1, GPR12, CDK7, CSN2, CCL4, CEBPB, NGF, TACC3, DAXX, PAX3, SREK1,
RABGGTB, SFMBT2, P4HA3, TLR2, TUBGCP3, CSPG5, WAS, NOTCH3, THEM4, KPNA3, PLA2G4D, CYP1B1, TOB1, TOR1AIP1, CAVIN3, TRPC6, TMEM209, UGT1A6, MSN, HBE1, PDGFB, CARD9, FANCL, BLK, TNK1,
SAMSN1, RFC1, STX1B, PLG, ZNF331, GALNT12, PUM3, CD63, LRP12, TNFRSF25, RECQL4, ATG9B, BCAM, ENO1, H2BC7, H2BC4, GGT2P, KDSR, ZMYND10, RPTOR, ANPEP, IL2RG, C1QA, IRAK1, PIK3CA,
GLS2, TLR7, AKT2, HOXC5, SOX12, TEK, FOXP4, CYLD, WRN, PLAAT5, EEF1A1P6, PRTN3, ATF6, ITPR2, CTAG2, DSC3, CCL11, CLU, CCR2, HLA-DRB5, XCR1, FLT4, PPBP, NDUFS7, CRKL,
GFI1B, FAU, DHX32, CIT, ARL5C, PROS1, KRT5, RTN4R, GOLGA7, ADGRL4, LCT, TP73, PI3, MIR203A, RAD51AP1, GADD45B, AR, MICB, TLL2, LRPAP1, CASP4, MAP2, MED31, SEMA4D, CDAN1,
CXCL14, SSX5, FLNA, TRIM27, NUCLEOLIN, USHBP1, IGLV6-57, NXPE4, LPP, FGF1, TCL6, GAST, S100A5, TUB, ATN1, IL10RA, GLI2, HOXA9, CYBA, PRC1, SPP1, ATF5, IFI30, ITGA6, ZC3HC1,
SPAG9, NGDN, DUSP8, LDHC, SUZ12, ORC4, DDX18, SETD3, LMAN1, RNF31, UBC, TARS1, MYOG, TIMP2, RUNX3, GMCL1, DLEU1, MPHOSPH6, MPP1, PALS2, ENPP2, HMGA2, OTUD7B, IL16, RHEB,
GNLY, SELPLG, TANK, UNG, CP, ZMYM6, SPACA3, SIAH1, EEF1A1, PGK1, LAX1, IGHV3-64, IGHV3-74, IGHV3-7, KLHL42, NKG7, TBL1XR1, ZNF347, LGTN, BCL7C, ZNF292, ELK3, FMO4, TMEM51, OCIAD1,
RHOF, SCAF4, TRIP13, SLFN12, MAGEA12, DNM3, CYLC2, NKIRAS2, LAMP3, TOX, MIP, MEGF9, COPG2, SCAPER, LUZP4, DEFA3, AKAP11, HELLS, TENT5C, SMARCAD1, PSMD3, ATG13, AMOTL1, DUX4L4, DUX4L9,
FBXO11, RCBTB2, TSPAN33, PRG2, PSME2, GNG11, SIRPB1, IGKV1D-42, PIF1, GPR137B, SALL3, PCDH9, HOXA5, CEP250, NSMCE2, HDGFL3, STK24, EIF3G, SMAD1, ZNF195, CD160, MYH14, CELSR1, NLRP4, C1RL,
TSGA10, TMPO, IL32, PCDHA2, MED26, CLLU1, ATP1B2, CAMK1, RAB10, CDO1, CCHCR1, HLA-DMB, EEF2, ATL3, MIR27B, C20orf144, TMC1, COL11A2, COL11A2P1, MKNK2, ANGPT4, SSX4, SSX4B, TECTA, POLM,
CCNK, UNC13B, SCPEP1, CCDC68, ZNF385B, GBP5, ELOA, PSMB10, GAGE12G, DEFB126, GIPC3, BAGE2, CCNB3, GPSM2, CD164, PANX2, FCRL1, MYO3A, AKR1A1, ENC1, PSMC1, P3H4, IFT57, CLDN6, TWIST1,
E2F2, MIRLET7D, LPXN, MIA2, SRPX, CLPTM1L, TNFRSF17, DUT, HSP90AB1, SEMG1, TBC1D24, IFI35, FMOD, PDCD10, ESYT1, SGPL1, SPA17, SF3B4, PRPF40B, FAT4, MAGEA10, CGRRF1, NAT8, PJVK, TNFRSF11B,
CDKL3, LTV1, NOMO1, SND1, CBFA2T3, APC2, RAD23B, TNFAIP2, STRC, STRCP1, TUBB2B, GPT, IGHV1-69, RAB11B, RAB13, RAB3IL1, SORCS3, RPS3, GAGE12F, MCC, PAFAH1B2, ANGPT2, P4HA1, GYPA, PRKAG3,
CANX, P3H2, ODF2, EPX, AJAP1, DDX56, SELENOW, UBP1, NUDC, NODAL, CALU, SURF6, CNOT8, TRRAP, PRP4K, NUAK1, MTMR11, IGHV1-8, CDKN3, STAB1, TBC1D9, CRYBG1, TLK1, MYO15A, CHST7,
STK17B, MAN1A2, CNR1, BMPER, POU4F3, ANGPT1, EYA4, USP34, NFKBIZ, ZBTB7B, TLR8, SPO11, CSAG1, ACSF3, ESRRB, RAB2A, IL12RB2, MYCBP2, S100A7, MTHFS, LNX2, S100P, IKZF2, BRI3, MAGEA9B,
MAGEA9, NBPF8, NDUFA12, MIR183, CCDC50, ING2, RGCC, ABCA6, EIF3H, GPRC5D, AKR1C1, SPINK2, DTX3, SERPINI2, ARHGAP29, ING1, PIP5K1B, BAG4, PHLPP2, CEACAM3, ANAPC5, PRKCA, ZIC3, BMS1, KLRC4,
SRP9P1, SRP9, SLC25A23, IGLV3-19, VMAC, RASA4, ZNF217, PAAF1, PPID, CRBN, CNRIP1, TNR, HNRNPD, PDIA6, COMMD1, TNIP1, LEMD1, MIR100, BIN1, TPK1, GMNN, FMNL3, CAPRIN2, ENPP3, RPLP2,
SETX, ITIH3, RAD51C, KAT2A, TMOD1, DDX43, ATP1A1-AS1, MAP4K5, DUSP16, UNK, COG8, POLE2, NELL2, IFNGR2, STK4, PPP4C, FEM1B, LRRC4C, B3GALNT1, JAM3, DACH1, PRG1, IL21R, P4HA2, EIF4E3,
PAK5, MAZ, RIN3, HOXA3, MRC2, CUL1, CKS2, CNTN3, NPM3, CXXC4, H1-3, CDC42BPB, CYTH1, ZDHHC14, SOX4, WHRN, BATF3, PRKD3, IER3, TBCB, PLK4, RICTOR, MIRLET7E, SFRP2, EGLN1,
STX1A, MIR187, BIRC8, AKAP1, MAPK10, RAB33A, FMNL2, ENPP1, PRKCQ, SPRR1A, CSNK2A1, BYSL, PCTP, PRKAA2, OTOF, SSBP1, PAPSS1, RAB40AL, ONECUT2, UCN, POU3F4, BACH1, MYO6, JPT2, SERPINA1,
RNASET2, DDX11L8, DDX11, MAP4K1, ACSL1, NID2, NKX1-1, PRX, GZMM, CAV2, DNA2, DCAF6, HELT, PKIG, HIVEP2, NFKBIE, C6orf15, TFPI, RPL34, ACP2, SLC6A4, NAT1, ERCC2, RNF115, NFKBIL1,
TAAR1, COCH, IK, NOP56, OSM, CYP2B6, RANBP1, SLC46A2, CLCN7, NSD2, TNFRSF10D, DAAM2, VSIG4, MST1R, FGFR4, AKTIP, MLC1, HSPA5, PTPRG, EBI3, PLXND1, ING3, RYBP, SYCP3, SERPINA4,
IL26, KRT16, DAPK2, TOX2, DUX4L8, KLB, MDC1, PEX14, MXD4, CEACAM8, NR1D1, IL17F, TSHB, H1-2, CDC25B, SESN2, MAP9, RIT1, RIOX2, ERN1, MKNK1, ZNF3, APCS, AGK, AKR1C3,
TEN1, CYB5B, CLCN6, HIGD1A, TRIM15, RMDN3, GAGE1, SIX1, TRIM10, CA14, OGG1, PTGDR2, NID1, SYNCRIP, CHUK, ZNF10, MTUS1, TRIM26, B3GNT3, CEPT1, SCARA3, JTB, BCL7B, GNG7, NPPA,
ASPN, SLC29A2, NPAT, DOK4, WIPF3, WNT3, HOMER3, DERL3, CDC14A, BAG6, NEDD4L, CCNG1, MARCKS, CERS6, ZFP64, KIF11, IGLV1-36, LIN52, HOXD8, GPANK1, LIN37, SMARCC2, AUH, ANKRD55, LCP1,
ACOT7, MYBL2, FIGLA, FOXD2, HTR3A, EIF4EBP2, ALG1, DEXI, HHEX, SLC19A1, MAPK11, BMP6, FOXR1, ARID3A, TFDP2, CYP2S1, HCK, AOC3, WFS1, KMT5B, SAFB, KIF22, DYNC1H1, LITAF, NEBL,
UCHL5, MAPKAP1, RHOB, PCGF2, PSMA5, SULT1A2, CRTC1, TUBA1C, NEK2, G0S2, PTPN1, SMARCD3, DMPK, TUBA1B, FBXO5, EBP, CD96, MXD1, SLC38A5, CD226, GBX2, EHD1, TPGS2, DPP8, NPW,
CDC42EP5, DDB1, PTP4A3, MASP2, ZAP70, DOCK5, ADO, DOCK2, MAP3K8, NTS, PTPRB, MAML2, EPB41L3, XCL1, OR5K2, CMIP, CXCL6, SRSF9, OFD1, SIK2, PCLO, OPTC, UBE2I, RALGDS, KIR2DL4,
IPO7, COL3A1, PRELP, CPEB1, CCDC27, ENG, DDR1, USH2A, CLEC2A, SMAD5, AQP1, AKAP12, RNF2, CTDSP2, ZBTB48, CAMLG, FOXN3, GRIK4, TLE5, HES7, DDR2, HIP1R, BMPR1A, GSTM3, AASS,
APOBEC3B, RBP2, ABHD14A, SIN3A, HAS1, KPNA2, CASP14, FAF1, UBR5, KPNA1, POT1, ERAP2, RFXAP, ATP5F1A, CNTFR, KLRC3, LAG3, CCNT1, ENTPD1, PLOD2, THUMPD1, CD244, CDSN, HIF3A, ESPN,
PTPRN2, TFEC, TIMD4, FABP5, ATG3, XPO5, DPAGT1, STK26, OTX1, EMC3, DIAPH2, CD1B, TAPBP, SNED1, DIRAS3, EXOC2, ZNF365, STN1, HOXC6, ZNF266, PORCN, RXRG, PRKACB, HSPH1, GNPDA1,
DNM2, GPRC5A, DOK1, CD200R1, TEAD2, ABCF2, TINF2, CRABP2, FTCD, H1-1, VDR, KLF9, IMMT, NSMF, USP14, MTA3, P2RY8, CLEC4M, ZFYVE9, HNRNPL, HPGDS, SSB, ADAM19, NCOR2, IL3RA,
P4HB, SOST, CHEK2, SLC23A1, SYNJ1, HSPE1, SMG1, RBCK1, PPP2R1B, DVL3, RALB, TLR6, PLAC1, CFD, BORA, SERPINF1, CACNB4, PTN, MIR145, CXCR6, MIXL1, KNTC1, RAP2A, CLEC12A, CNOT1,
CSK, TMBIM6, H1-5, RACK1, CENPC, MARK2, BUB3, RPA2, CYP17A1, BTRC, NDN, MAP6, CLC, HOXB9, THBS4, GLI3, BIRC6, RIPK3, BUB1B, FZD10, GRM5, RXRB, NFATC3, IGF2BP3, NR2F1,
NKD1, TACC1, VAV2, NR2F6, UCHL1, TREH, RRM2, MCM6, SFRP5, NHERF2, AK5, SET, CDK5R1, KRT75, CBS, ATP5F1B, UGT1A1, FSTL3, WNT6, TNFAIP8, KCNG1, MTO1, TAS1R1, GNAI2, DAAM1,
SUMO1, MAD2L1, PLK3, OAS1, C1S, MIR98, CYP26B1, CRTC2, CNTN6, CIRBP, ZNF410, LRCH4, DAB2, DIAPH1, FAM3C, NELL1, ANXA11, BST2, IMPDH2, RAP1A, CYBB, IL10RB, FBL, UBA1, RBSN,
SP1, TNFRSF10C, GZMH, TAGLN2, DSC1, MPZ, IRAK4, BIN3, RYR3, CCNE2, HBG2, ALDOC, LMNB1, POLR2A, NME2, TRIB1, PPIB, TRPM4, EGLN3, PARP15, GPER1, TUBGCP4, CDC27, NCF2, NDST1,
STIL, MMAB, MIR222, WDHD1, SEPTIN1, ME3, EIF4B, CCAR2, RAP1B, KIR2DL2, HBS1L, IL5RA, LRP1B, MSH5, MARK3, GIMAP5, DUX4L6, NEIL1, DLEC1
